# magnesium ion transmembrane transporter activity

Organism: Candida parapsilosis CDC317
Source: Gene Ontology annotations
Aspect: molecular function
Evidence codes: IEA electronic annotation

Enables the transfer of magnesium (Mg) ions from one side of a membrane to the other.

Genes annotated directly: enables, IEA (4):
CPAR2_101870 CPAR2_407780 ALR1 CPAR2_209670

Identifier: GO:0015095
Parent terms: is a metal ion transmembrane transporter activity
